# Spitz nevus

Organism: Homo sapiens
Source: Enrichr library Rare Diseases AutoRIF Gene Lists
Set type: genes associated with a disease
Resource: https://amp.pharm.mssm.edu/geneshot/

Genes (165):
BRCA1, ASMT, PTPN11, TTPA, PITX3, BDNF, PRKCA, IDH1, MOS, NFAM1, ASNS, NF1, IMP3, C3, DDR2, POR, RB1, CLIP1, IL6R, GTF3C2, CFP, ATM, ROS1, H2AX, CDKN1B,
PTPRZ1, MAGEC1, BAIAP2L1, PTEN, LGALS3BP, MERTK, GNA11, CDKN2C, HRAS, LGALS3, UBE2C, PGD, DCD, LAT, TP53, SOX2, NOS2, DEK, MAGEA1, S100A8, CDK4, PALM, EML4, MEN1, IL23A,
CTAG1B, NPM1, MAP2K1, PLAUR, MTOR, CD68, RPS27, MIB1, BIRC5, LUM, FH, SOX10, PRKAR1A, TRIM4, EGF, GNAQ, MYC, CD99, NAPA, TERT, CD44, CCNB1, CDC7, PRPH, FAS,
MYO5A, RET, TNF, GAGE1, CHIA, PRAME, SNX9, TPM3, PMEL, EGFR, RELA, ITCH, MYB, PAM, NRP2, FN1, ARPC2, EPHB6, SMS, MKI67, CD1A, NTRK3, MAP2K2, CEACAM5, NGF,
S100A6, MLPH, NRAS, ETV6, KIT, WT1, NTS, AMN, CAD, SPP1, PROM1, TPR, IL17C, EZH2, ZKSCAN1, KRAS, ATP2B4, MITF, ALK, NTRK1, SRY, NES, IGFBP7, BRAP, CD34,
SLN, FASLG, NODAL, ARID1B, HOXA1, WNT2, MAGEA4, CCND1, MLANA, AIDA, NME1, CCS, COL4A5, IL17A, CDSN, BRAF, HLA-A, RAF1, EWSR1, CD4, BAX, PTGS2, FOXP3, MYH9, FGF2,
RREB1, FOS, RGS1, BAP1, NMS, STAR, NGFR, MIF, CDKN2A, PCNA, CDKN1A, DNMT3A, S100A2, TRPM1, DCTN1
